Congenital abnormal Synostosis
Homo sapiens, DisGeNET, all sources

UMLS: C0039093
Class: Congenital Abnormality

Score below 0.1, mostly text-mined (25):
FGFR3, TWIST1, TCF12, FGFR2, HOXA11, MSX2, NOG, GDF6, RUNX2, EFNA4, EFNB1, FGF9, FGFR1, FLNB, IGF1, IGF1R, LRPAP1, SMAD6, NELL1, PBX1, POR, TGFB2, ZIC1, CYP26B1, CUP2Q35
